# 'de novo' posttranslational protein folding (GO:0051084)

Organism: Danio rerio
Source: FishEnrichr library GO Biological Process 2018
Set type: genes annotated to a Gene Ontology biological process

Genes (18):
hspe1 hspa9 zgc:122979 hspa8 dnajb1b si:ch211-199o1 dnajb13 hsp70l dnajb4 hsc70 chchd4a hspa13 dnajb1a hspa5 hsp70 si:dkey-4p15 hspa14 dnajb5
